positive regulation of BMP signaling pathway
Mus musculus, Gene Ontology annotations

Any process that activates or increases the frequency, rate or extent of BMP signaling pathway activity.

Identifier: GO:0030513
Synonyms: positive regulation of BMP signalling pathway; positive regulation of bone morphogenetic protein signaling pathway; positive regulation of bone morphogenetic protein signalling pathway; up regulation of BMP signaling pathway; up-regulation of BMP signaling pathway; upregulation of BMP signaling pathway
Parent terms: is a regulation of BMP signaling pathway; is a positive regulation of transmembrane receptor protein serine/threonine kinase signaling pathway
Regulates: positively regulates BMP signaling pathway
Aspect: biological process
Evidence codes: IBA biological aspect of ancestor; IDA direct assay; IEA electronic annotation; IGI genetic interaction; IMP mutant phenotype; ISO sequence orthology; ISS sequence or structural similarity

Genes annotated directly (32):
- Acvrl1 (activin A receptor, type II-like 1): involved in, IDA PMID:20406889; IEA; ISO
- Ark2c (arkadia (RNF111) C-terminal like ring finger ubiquitin ligase 2C): acts upstream of or within, IMP PMID:23610558 | involved in, IBA
- Bmp4 (bone morphogenetic protein 4): involved in, IDA PMID:20059955
- Crb2 (crumbs family member 2): involved in, IMP (has input Bmp4) PMID:22072575
- Elapor2 (endosome-lysosome associated apoptosis and autophagy regulator family member 2): involved in, IDA PMID:21177533; IBA
- Fkbp8 (FK506 binding protein 8): acts upstream of or within, IMP (positively regulates BMP signaling pathway) PMID:18590716 | involved in, IBA
- Foxd1 (forkhead box D1): involved in, IMP PMID:15634693
- Gata4 (GATA binding protein 4): involved in, ISO; IEA
- Gata6 (GATA binding protein 6): involved in, ISO
- Gdf2 (growth differentiation factor 2): involved in, IDA PMID:20406889
- Gpc3 (glypican 3): acts upstream of or within, IMP PMID:15925496
- Hes1 (hes family bHLH transcription factor 1): acts upstream of or within, IGI with Hes5 (positively regulates BMP signaling pathway) PMID:18579678
- Hes5 (hes family bHLH transcription factor 5): acts upstream of or within, IGI with Hes1 (positively regulates BMP signaling pathway) PMID:18579678
- Ilk (integrin linked kinase): involved in, IMP PMID:20675382
- Kcp (kielin/chordin-like protein): acts upstream of or within, IDA PMID:15793581 | involved in, IBA
- Kdr (kinase insert domain protein receptor): involved in, IDA PMID:20406889
- Msx1 (msh homeobox 1): acts upstream of or within, IGI with Msx2 (positively regulates BMP signaling pathway) PMID:18667074 | involved in, IEA
- Msx2 (msh homeobox 2): acts upstream of or within, IGI with Msx1 (positively regulates BMP signaling pathway) PMID:18667074 | involved in, IEA
- Neo1 (neogenin): acts upstream of or within, IGI with Bmp2 PMID:20065295
- Ngly1 (N-glycanase 1): involved in, IBA
- Notch1 (notch 1): involved in, IDA PMID:20547764; IEA
- Notch2 (notch 2): acts upstream of or within, IMP (positively regulates BMP signaling pathway) PMID:23676271 | involved in, IEA
- Numa1 (nuclear mitotic apparatus protein 1): involved in, IMP PMID:26765568
- Pelo (pelota mRNA surveillance and ribosome rescue factor): acts upstream of or within, IMP PMID:24835669
- Ppp1r8 (protein phosphatase 1, regulatory subunit 8): involved in, IBA
- Rbpj (recombination signal binding protein for immunoglobulin kappa J region): involved in, IMP PMID:17336907
- Sox11 (SRY (sex determining region Y)-box 11): involved in, IMP PMID:18423449
- Tbx20 (T-box 20): acts upstream of, IMP (occurs in endocardial cushion; part of positive regulation of epithelial to mesenchymal transition) PMID:21983003
- Tgfbr3 (transforming growth factor, beta receptor III): acts upstream of or within, IMP (positively regulates BMP signaling pathway) PMID:25382630
- Twsg1 (twisted gastrulation BMP signaling modulator 1): acts upstream of or within, IMP PMID:12665593
- Vsir (V-set immunoregulatory receptor): acts upstream of or within, IGI with Bmpr1a (positively regulates BMP signaling pathway) PMID:20042595; IMP (positively regulates BMP signaling pathway) PMID:20042595
- Zfp423 (zinc finger protein 423): involved in, IDA PMID:20547764

Genes annotated directly: involved in, IEA; ISO (5):
- Ccn1 (cellular communication network factor 1)
- Cdh5 (cadherin 5)
- Eng (endoglin)
- Gdf5 (growth differentiation factor 5)
- Smad2 (SMAD family member 2)

Genes annotated directly: involved in, ISS; IEA; ISO (4):
- Fbxl15 (F-box and leucine-rich repeat protein 15)
- Scube3 (signal peptide, CUB domain, EGF-like 3)
- Ube2o (ubiquitin-conjugating enzyme E2O)
- Sulf1 (sulfatase 1)
